Organism: Homo sapiens
Source: Harmonizome dataset GO Biological Process Annotations 2015
Set type: biological process

Genes (16):
- AHSG (alpha 2-HS glycoprotein)
- BCOR (BCL6 corepressor)
- CCL3 (C-C motif chemokine ligand 3)
- CCR1 (C-C motif chemokine receptor 1)
- ECM1 (extracellular matrix protein 1)
- FGF23 (fibroblast growth factor 23)
- GATA1 (GATA binding protein 1)
- GREM1 (gremlin 1, DAN family BMP antagonist)
- HIF1A (hypoxia inducible factor 1 subunit alpha)
- LTBP3 (latent transforming growth factor beta binding protein 3)
- MEPE (matrix extracellular phosphoglycoprotein)
- NFE2 (nuclear factor, erythroid 2)
- PTK2B (protein tyrosine kinase 2 beta)
- SOX9 (SRY-box transcription factor 9)
- SRGN (serglycin)
- STATH (statherin)

Gene set: negative regulation of bone mineralization
Any process that stops, prevents, or reduces the frequency, rate or extent of bone mineralization. (Gene Ontology, GO_0030502)
Link: http://amigo.geneontology.org/amigo/term/GO:0030502
